Organism: Homo sapiens
Source: MSigDB 2026.2.Hs, GO biological process

Members (6):
- ARG2 (arginase 2)
- CAMP (cathelicidin antimicrobial peptide)
- MEFV (MEFV innate immunity regulator, pyrin)
- SIRPA (signal regulatory protein alpha)
- TREM2 (triggering receptor expressed on myeloid cells 2)
- TRPV4 (transient receptor potential cation channel subfamily V member 4)

Gene set: GOBP_MACROPHAGE_INFLAMMATORY_PROTEIN_1_ALPHA_PRODUCTION
macrophage inflammatory protein-1 alpha production
Exact source: GO:0071608
